Organism: Homo sapiens
Source: Probes & Drugs

Targets (4):
- CHRNA3 (cholinergic receptor nicotinic alpha 3 subunit): cellular pActivity 4.98
- CHRNA4 (cholinergic receptor nicotinic alpha 4 subunit): cellular pActivity 5.15
- CHRNB2 (cholinergic receptor nicotinic beta 2 subunit): cellular pActivity 5.15
- CHRNB4 (cholinergic receptor nicotinic beta 4 subunit): cellular pActivity 4.98

Compound: PD092017
